Pituitary hypothyroidism
Homo sapiens, Human Phenotype Ontology gene annotations

A type of hypothyroidism that results from a defect in thyroid-stimulating hormone secretion.

Identifier: HP:0008245
Synonyms: Low thyroid gland function due to abnormal pituitary gland; Secondary hypothyroidism; Thyroid stimulating hormone deficiency; Thyrotropin deficiency; TSH deficient hypothyroidism
Parent terms: is a Anterior hypopituitarism; is a Central hypothyroidism

Genes with this phenotype in their diseases (40):
- AIP (AHR interacting HSP90 co-chaperone): Acromegaly (ORPHA:963, occasional); Prolactinoma (ORPHA:2965, frequent)
- AKT1 (AKT serine/threonine kinase 1): Meningioma (ORPHA:2495, frequent)
- ARNT2 (aryl hydrocarbon receptor nuclear translocator 2): Webb-Dattani syndrome (OMIM:615926)
- BAP1 (BRCA1 associated deubiquitinase 1): Meningioma (ORPHA:2495, frequent)
- BRAF (B-Raf proto-oncogene, serine/threonine kinase): Craniopharyngioma (ORPHA:54595, frequent)
- CDH23 (cadherin related 23): Prolactinoma (ORPHA:2965, frequent)
- CTNNB1 (catenin beta 1): Craniopharyngioma (ORPHA:54595, frequent)
- FEM1B (fem-1 homolog B): neurodevelopmental disorder with behavioral, ear, and skeletal abnormalities (OMIM:621263, 1/1)
- FOXA2 (forkhead box A2): Combined pituitary hormone deficiencies, genetic forms (ORPHA:95494, frequent)
- GLI2 (GLI family zinc finger 2): Combined pituitary hormone deficiencies, genetic forms (ORPHA:95494, frequent)
- GLI3 (GLI family zinc finger 3): Pallister-Hall syndrome (ORPHA:672, frequent)
- GPR101 (G protein-coupled receptor 101): Acromegaly (ORPHA:963, occasional)
- HESX1 (HESX homeobox 1): Hypothyroidism due to deficient transcription factors involved in pituitary development or function (ORPHA:226307, very frequent); Combined pituitary hormone deficiencies, genetic forms (ORPHA:95494, frequent)
- HID1 (HID1 domain containing): developmental and epileptic encephalopathy 105 with hypopituitarism (OMIM:619983, 7/7)
- LEP (leptin): Obesity due to congenital leptin deficiency (ORPHA:66628, frequent)
- LEPR (leptin receptor): obesity due to leptin receptor gene deficiency (OMIM:614963); Obesity due to leptin receptor gene deficiency (ORPHA:179494, frequent)
- LHX3 (LIM homeobox 3): Hypothyroidism due to deficient transcription factors involved in pituitary development or function (ORPHA:226307, very frequent); Non-acquired combined pituitary hormone deficiency-sensorineural hearing loss-spine abnormalities syndrome (ORPHA:231720, very frequent)
- LHX4 (LIM homeobox 4): Hypothyroidism due to deficient transcription factors involved in pituitary development or function (ORPHA:226307, very frequent); Combined pituitary hormone deficiencies, genetic forms (ORPHA:95494, frequent)
- MEN1 (menin 1): Prolactinoma (ORPHA:2965, frequent)
- NF2 (NF2, moesin-ezrin-radixin like (MERLIN) tumor suppressor): Meningioma (ORPHA:2495, frequent)
- OTX2 (orthodenticle homeobox 2): Combined pituitary hormone deficiencies, genetic forms (ORPHA:95494, frequent)
- PCSK1 (proprotein convertase subtilisin/kexin type 1): Obesity due to prohormone convertase I deficiency (ORPHA:71528, occasional)
- PDGFB (platelet derived growth factor subunit B): Meningioma (ORPHA:2495, frequent)
- PIK3CA (phosphatidylinositol-4,5-bisphosphate 3-kinase catalytic subunit alpha): Meningioma (ORPHA:2495, frequent)
- POMC (proopiomelanocortin): Obesity due to pro-opiomelanocortin deficiency (ORPHA:71526, occasional)
- POU1F1 (POU class 1 homeobox 1): Hypothyroidism due to deficient transcription factors involved in pituitary development or function (ORPHA:226307, very frequent); Combined pituitary hormone deficiencies, genetic forms (ORPHA:95494, frequent)
- POU3F4 (POU class 3 homeobox 4): Xq21 microdeletion syndrome (ORPHA:1435, frequent)
- PRKAR1A (protein kinase cAMP-dependent type I regulatory subunit alpha): Carney complex, type 1 (OMIM:160980, 1/1)
- PROP1 (PROP paired-like homeobox 1): Hypothyroidism due to deficient transcription factors involved in pituitary development or function (ORPHA:226307, very frequent); Combined pituitary hormone deficiencies, genetic forms (ORPHA:95494, frequent); Non-acquired panhypopituitarism (ORPHA:90695, frequent)
- RBM28 (RNA binding motif protein 28): ANE syndrome (ORPHA:157954, occasional)
- SMARCB1 (SWI/SNF related BAF chromatin remodeling complex subunit B1): Meningioma (ORPHA:2495, frequent)
- SMARCE1 (SWI/SNF related BAF chromatin remodeling complex subunit E1): Meningioma (ORPHA:2495, frequent)
- SMO (smoothened, frizzled class receptor): Meningioma (ORPHA:2495, frequent)
- SOX3 (SRY-box transcription factor 3): Non-acquired panhypopituitarism (ORPHA:90695, frequent)
- SUFU (SUFU negative regulator of hedgehog signaling): Meningioma (ORPHA:2495, frequent)
- TERT (telomerase reverse transcriptase): Meningioma (ORPHA:2495, frequent)
- TMEM67 (transmembrane protein 67): RHYNS Syndrome (OMIM:602152)
- TRAF7 (TNF receptor associated factor 7): Meningioma (ORPHA:2495, frequent)
- TRHR (thyrotropin releasing hormone receptor): Resistance to thyrotropin-releasing hormone syndrome (ORPHA:99832, frequent)
- TSHB (thyroid stimulating hormone subunit beta): Isolated thyroid-stimulating hormone deficiency (ORPHA:90674, very frequent)
